Organism: Homo sapiens
Source: Harmonizome dataset Kinase Library Serine Threonine Kinome Atlas
Set type: kinase
Association: substrate-kinase associations from high-thorughput phosphoproteomics data
Measurement: protein phosphorylation by PSPA

Genes (100):
VRK2, OBI1, PLEC, SRSF2, SRC, SHC1, CLTC, GNAI2, GNAI3, GNAI1, VIM, FGD3, MADD, DCBLD1, CCDC85C, CORO1A, APTX, TTN, LRCH1, LRCH2, REPS1, UTP15, MAP7D3, ELMO2, HSP90AB1,
PA2G4, SNAPIN, NUP35, MYH2, MYH3, MYH1, MYH6, MYH7, MYH4, CAPN1, ARVCF, FRMD4B, SNUPN, ASIC2, SYK, SNRK, MYH13, CCDC124, STK26, MTSS1, CHEK2, CASKIN2, POLR1G, ARHGAP17, PI4KA,
RAB3GAP1, SHOC2, HNRNPF, BUD13, RPL7, DKC1, PSMD3, LMNA, PLA2G4A, PDCD11, CREM, RASGRP3, COL17A1, RICTOR, ADRA2A, OBSCN, ADAM10, RASA1, SLK, CYTH3, CYTH2, NLGN4X, SCN1A, RBM25, INCENP,
CTNND1, SLC39A10, LATS2, LATS1, DAB2IP, GNAT1, GNAT3, GNAT2, STK4, EPS8, TRPV6, MYO10, RAPH1, CHD1L, CGN, NUP133, CHAF1B, GPATCH11, CEP41, C1orf35, FTSJ1, MYL9, STK38, GMPR2, RET

Gene set: EEF2K
eukaryotic elongation factor 2 kinase. This gene encodes a highly conserved protein kinase in the calmodulin-mediated signaling pathway that links activation of cell surface receptors to cell division. This kinase is involved in the regulation of protein synthesis. It phosphorylates eukaryotic elongation factor 2 (EEF2) and thus inhibits the EEF2 function. The activity of this kinase is increased in many cancers and may be a valid target for anti-cancer treatment. [provided by RefSeq, Jul 2008] (NCBI Entrez Gene Database, 29904)
